Transcription factor: Foxi1 (forkhead box I1)
Species: Mus musculus
Database: TFLink, small-scale evidence

Targets (1):
- Slc4a9 (solute carrier family 4, sodium bicarbonate cotransporter, member 9): inferred by curator [TRRUST]; PMID 29087512, 16159312
